# cardiac muscle thin filament assembly

Organism: Gallus gallus
Source: Gene Ontology annotations
Aspect: biological process
Evidence codes: IBA biological aspect of ancestor; IEA electronic annotation

The aggregation, arrangement and bonding together of proteins to form the actin-based thin filaments of myofibrils in cardiac muscle.

Genes annotated directly (3):
- NEB (nebulin): involved in, IBA
- NEBL (nebulette): involved in, IBA; IEA
- NRAP (nebulin-related anchoring protein): involved in, IBA

Identifier: GO:0071691
Parent terms: is a actin filament organization; part of cardiac myofibril assembly
